# GOBP_DOUBLE_STRAND_BREAK_REPAIR_VIA_SINGLE_STRAND_ANNEALING

Organism: Mus musculus
Source: MSigDB 2026.2.Mm, GO biological process

double-strand break repair via single-strand annealing

Members (6):
- Rbbp8 (retinoblastoma binding protein 8, endonuclease)
- Slx4 (SLX4 structure-specific endonuclease subunit)
- Rnf138 (ring finger protein 138)
- Rad52 (RAD52 homolog, DNA repair protein)
- Helq (helicase, POLQ-like)
- Ogg1 (8-oxoguanine DNA-glycosylase 1)

Exact source: GO:0045002
